cellular detoxification
Rattus norvegicus, Gene Ontology annotations

Any process carried out at the cellular level that reduces or removes the toxicity of a toxic substance. These may include transport of the toxic substance away from sensitive areas and to compartments or complexes whose purpose is sequestration of the toxic substance.

Identifier: GO:1990748
Parent terms: is a cellular process; is a detoxification; part of cellular response to toxic substance
Child terms with annotated genes: cellular detoxification of nitrogen compound (7); cellular oxidant detoxification (82); toxic metabolite repair (6); cellular detoxification of aldehyde (18); cellular detoxification of metal ion (4)
Aspect: biological process
Evidence codes: IBA biological aspect of ancestor; IDA direct assay; IEA electronic annotation; ISO sequence orthology; ISS sequence or structural similarity

Genes annotated directly (8):
- Slc22a2 (solute carrier family 22 member 2): involved in, IDA PMID:20924140; ISO
- Slc22a3 (solute carrier family 22 member 3): involved in, IDA PMID:20924140
- Abcg2 (ATP binding cassette subfamily G member 2): involved in, ISO
- Gstz1 (glutathione S-transferase zeta 1): involved in, IDA PMID:20884751; ISO
- Aqp8 (aquaporin 8): involved in, ISS; ISO
- Fabp1 (fatty acid binding protein 1): involved in, ISO
- Mt3 (metallothionein 3): involved in, ISS; IEA; ISO
- Lancl1 (LanC like glutathione S-transferase 1): involved in, ISS; IBA; ISO

Genes annotated directly: involved in, IEA; ISO (4):
Aifm2 Rab29 Slc29a4 Rab40b

Further genes annotated to more specific terms (112):
Cat Alox5ap Txndc2 Tst Sod1 Sesn2 Selenos Adh5 Txn1 Aldh2 Aldh1a1 Gpx2 Ltc4s Gstk1 Prdx2 Ccs Mgst3 Prdx4 Nxn Aldh1b1 Prxl2a Gsr Apoe Prdx5 Sod2
Apoa4 Fancc Rdh11 Gsto2 Pxdn Gstp1 Nos3 Gpx3 Slc39a8 Ptgs1 Akr1b15 Clic1 Prdx1 Sod3 Gpx7 Prdx3 Gatd1 Ambp Gpx6 Gsta1 Esd Atp7b Gstm5 Gsta5 Txnrd2
Slc11a1 Mpo Hagh Ptges Haghl Nqo1 Tp53inp1 Prdx6 Mgst1 Clybl Srxn1 Hba-a2 Apom Gstt3 Abcb6 Mtarc2 Adh4 Lpo ENSRNOG00000069013 Gpx1 Prdx1l1 Akr1a1 Sucla2 Mgst3l1 Gpx4
Suclg1 Aldh3a1 Cp Gpx8 Nnt Mgst2 Hba-a1 Gstm7 Gstt1 Gstt2 Txnrd3 Gsta2 Pgp Rdh12 Sesn1 Clic2 Txnrd1 Adk Akr1b10 Cygb Selenot Mb Tpo Duox2 Mapda
Gstm1 Park7 Gpx5 Gstm2 Ptgs2 Hbb-b1 Gsto1 Mtarc1 Pnkd Atp7a Epx Ubiad1
